Organism: Drosophila melanogaster
Source: Alliance of Genome Resources disease annotations
Further genes annotated only to more specific terms: 358
Evidence codes: IEA electronic annotation

Associated genes (16):
- tau (tau): implicated, CEA (tau<KO>) PMID:38727282; CEA (tau<KO>) PMID:31824299; CEA (P{EP}tau<EP3203>) PMID:29509687; 15 more | marker via orthology, IEA based on MAPT (Hsa) | implicated via orthology, IEA based on MAPT (Hsa), Mapt (Rno), ptl-1 (Cel)
- CycA (Cyclin A): implicated, CEC (P{UAS-Hsap\MAPT.R406W}unspecified|P{UAS-CycA.W}unspecified) PMID:16461276
- dap (dacapo): implicated, CEC (P{UAS-Hsap\MAPT.R406W}unspecified|P{UAS-dap.dN}unspecified) PMID:16461276
- Epac (Exchange protein directly activated by cAMP): implicated via orthology, IEA based on RAPGEF3 (Hsa)
- SmB (Small ribonucleoprotein particle protein SmB): implicated, CEA (Mi{PT-GFSTF.0}SmB<MI07584-GFSTF.0>) PMID:31597093
- cindr (CIN85 and CD2AP related): implicated, CEA (cindr<1>) PMID:31412248; CEA (Df(3R)Exel6217|cindr<1>) PMID:31412248
- Pdfr (Pigment-dispersing factor receptor): implicated, CEA (Pdfr<5304>) PMID:29590612; CEA (Pdfr<3369>) PMID:29590612
- Rbf (Retinoblastoma-family protein): implicated, CEC (P{UAS-Rbf.D}unspecified|P{UAS-tau.S202A.T205A}unspecified) PMID:17928404; CEC (P{UAS-Rbf.D}unspecified|P{UAS-tau.T231A.S235A}unspecified) PMID:17928404; CEC (P{UAS-Rbf.D}unspecified|P{UAS-Hsap\MAPT.R406W}unspecified) PMID:16461276; 2 more
- ena (enabled): implicated via orthology, IEA based on unc-34 (Cel)
- mask (multiple ankyrin repeats single KH domain): implicated, CEA (mask<10.22>|Df(3R)BSC317) PMID:28806139
- shot (short stop): implicated, CEA (tau<MR22>|shot<3>) PMID:27501441
- Appl (beta amyloid protein precursor-like): implicated via orthology, IEA based on APP (Hsa)
- Cdk1 (Cyclin-dependent kinase 1): implicated, CEC (P{UAS-Hsap\MAPT.R406W}unspecified|P{UAS-Cdk1.E51Q}unspecifie) PMID:16461276
- SIFa (SIFamide): implicated, CEA (SIFa<2>) PMID:29590612; CEA (SIFa<3>) PMID:29590612; CEA (SIFa<1>) PMID:29590612
- milt (milton): implicated, CEC (P{UAS-Hsap\MAPT.W}unspecified|P{GD8116}unspecified) PMID:22952452
- ReepA (Receptor expression enhancing protein A): implicated, CEC (ReepA<Δ258>|ReepA<Δ275>|P{UAS-Tau.2N4R.A}unspecified) PMID:25096240; CEC (ReepA<Δ258>|P{UAS-Tau.2N4R.A}unspecified) PMID:25096240

Disease: tauopathy
A neurodegenerative disease that has material basis in the pathological aggregation of tau protein in so-called neurofibrillary tangles (NFT) in the human brain.
Identifier: DOID:680
Synonyms: tauopathies
Parent terms: is a neurodegenerative disease
Child terms with annotated genes: Alzheimer's disease (358); progressive supranuclear palsy (7)
